microRNA: gga-miR-6643-5p
Species: Gallus gallus
Database: miRDB v6.0
Method: targets predicted by MirTarget, scored from 50 to 100; a score above 80 is most likely real

Predicted targets, score 80 to 90 (19):
- ABL1 (ABL proto-oncogene 1, non-receptor tyrosine kinase)
- ARB2A (ARB2 cotranscriptional regulator A)
- ART1G (ADP-ribosyltransferase 1G)
- BZW2 (basic leucine zipper and W2 domains 2)
- C1QL4 (complement C1q like 4)
- CAMKK2 (calcium/calmodulin dependent protein kinase kinase 2)
- CCNA2 (cyclin A2)
- CD99L2 (CD99 molecule like 2)
- DZIP1 (DAZ interacting zinc finger protein 1)
- GPR161 (G protein-coupled receptor 161)
- P4HA1 (prolyl 4-hydroxylase subunit alpha 1)
- PTDSS1 (phosphatidylserine synthase 1)
- PTPRO (protein tyrosine phosphatase, receptor type O)
- RBM25 (RNA binding motif protein 25)
- SHC2 (SHC (Src homology 2 domain containing) transforming protein 2)
- TFAP2A (transcription factor AP-2 alpha)
- TIPRL (TOR signaling pathway regulator)
- TNFAIP8L1 (TNF alpha induced protein 8 like 1)
- XKR6 (XK related 6)

Predicted targets, score 90 to 100 (1):
PTPN1

Transcript models since retired from RefSeq, score 80 or more (13):
- XM_015293823
- XM_015275846
- XM_015279860
- XM_015274753
- XM_015279857
- XM_015281407
- XM_015279862
- XM_015279856
- XM_015279858
- XM_015274758
- XM_015279855
- XM_015279859
- XM_015294499
